# decreased white fat cell number

Organism: Mus musculus (genes given as human orthologs)
Source: Harmonizome dataset MPO Gene-Phenotype Associations
Set type: phenotype
Association: gene-phenotype associations from phenotyping studies of knockout mice
Measurement: association by various assays depending on phenotype

reduction in the number of fat cells with light coloration and few mitochondria (Mammalian Phenotype Ontology, MP_0009131)

Genes (8):
CSPG4, FGL1, PHF2, PPARG, BSCL2, KSR1, AGPAT2, PCNA

Link: http://www.informatics.jax.org/searches/Phat.cgi?id=MP:0009131
